Organism: Arabidopsis thaliana
Source: Gene Ontology annotations
Aspect: molecular function
Evidence codes: IEA electronic annotation

Genes annotated directly (2):
- NIA2: enables, IEA
- NIA1: enables, IEA

GO term: nitrate reductase (NADPH) activity
Catalysis of the reaction: nitrite + NADP+ + H2O = nitrate + NADPH + H+.
Identifier: GO:0050464
Parent terms: is a nitrate reductase [NAD(P)H] activity
